Gene set: tremors
Species: Mus musculus (genes given as human orthologs)
Database: Harmonizome dataset MGI Mouse Phenotype Associations 2023
Description: repetitive, cyclical movements of the body or a body part; usually involuntary, but can also manifest in response to an attempt at movement (Mammalian Phenotype Ontology, MP_0000745)
Set type: phenotype
Association: gene-phenotype associations from phenotyping studies of knockout mice
Measurement: association by various assays depending on phenotype

Genes (328):
ARAF SLC25A12 BMP7 SGF29 STK3 KY GALC PLA2G6 ATP8A2 NGFR CIB2 VAC14 KCNJ10 ZNF780B CTSA EAF1 NETO2 SACS WASF1 CYB561 IKBKG SLC7A7 STRADA MAP1B CLCN3
ZMPSTE24 GRID2 MDGA2 CPE NOS1AP USP14 SYNJ1 NRXN2 DHDDS DNAJC11 CAMK4 HTT TFAP2B CANX CCR10 ANK3 ZNF423 MBP CTSF SGMS1 SPRED1 SOX10 CISD2 ZNF106 ATF2
POU3F1 ARSA ATP2B2 ELP2 PRNP SRRM3 NPC1 MYBPC1 ZNF24 SEMA3F TUBB4A CLCN7 FIG4 TPP1 NEDD4 VAX2 DMD ERCC2 SETMAR DBNL HSD17B4 EEF1A2 SMC5 PATL1 CACNA1A
QKI SCARB2 WDR45 TRAK1 AP3D1 CYS1 MIR34A SMDT1 TK2 SPR CLK1 CYP19A1 MGAT2 HPRT1 TAFA2 TARDBP SLC7A10 MPZ KIF14 SYNGAP1 PRIMPOL CLN3 SCN4B COL13A1 NPC2
KCTD1 ATP7A PTPN9 KCNAB2 RAF1 ELMOD1 KCNA1 NGF COL9A2 PYROXD1 CLP1 PTS SPTBN4 DST KCNMA1 LEPR KCNJ6 LRR1 OPA3 VAPB ATP2B1 TMEM127 NOVA1 FUCA1 GRM1
GABRB3 LIF NPTN SELE TWSG1 GLB1 MYSM1 SYT2 GOLGA1 ABCA2 PI4K2A SELP NRXN1 ANKFN1 SELENOP CTNNB1 TENM4 TRIB2 KCNA2 RAB39B NDRG1 STIM1 CARS2 CLDN11 CIMIP6
GNAS KCNE1 KCNQ1 LPIN1 ZFYVE26 LIPI PLAA ACP2 THRB MAF MTMR2 SCN1A WDR81 ABCA5 ACKR3 DNM1 VPS4A OCA2 ENTPD1 F2 RELN MIR199A2 MECP2 SCYL1 PSD3
DEGS1 VPS54 SLC6A1 PURA COMMD3-BMI1 CDH23 PLP1 ABCB1 ZFPL1 ITGA11 AARS1 CLSTN3 HOXC12 ECT2 CHRNA7 RORA SNAP25 KCNV1 NEFL POMK ARHGEF33 AGTPBP1 KNOP1 PAX4 RHBDL3
TOR1A ITGA2 AGRN ACHE ESPN ACP6 ANKFY1 TMEM255B UCHL1 EGR3 MAPT HECW1 SH3TC2 SCN1B HEXB LAMA4 UGT8 DNAL4 VGF CCNB1 SULT4A1 SLC30A4 GABRA1 ABCD2 CERS1
CACNA2D2 SMPD1 SPTBN2 AGL NDUFS4 KLHDC2 SOD1 GRK5 CLDN12 SOD2 SRRM4 SLC17A5 LPIN2 PDGFRA GNAO1 UNC5C ANK1 HERC2 DDC NFIA ADAM23 YJU2 ITCH KCNN2 PSAP
THUMPD3-AS1 NPHP3 HTRA2 GLRA1 OTC IREB2 CHP1 AP3B2 TMEM240 FCGR2C CIT DECR1 JAM3 HIP1 LYST USP31 BBS5 NTF4 MTMR9 SHANK1 BTD HCN2 FBXO41 REL SLC6A5
TRPM7 COLQ CTTN MIER1 CCDC125 CACNA1G ATP1B2 EPG5 PRKAB1 CNTNAP1 ATRN HERC3 TTPA GIGYF2 NPR2 GPR146 UBLCP1 AFG3L2 TRIM2 IQCE CAMK1 ATP7B GABRG2 GLRB ATXN7
HCN1 AIFM1 ADAMTS16 PITPNA NAT8B NEU1 ASS1 SUMF1 GAL3ST1 KANTR CLPP DLG4 ASPA BRD7 PMP22 TPO CA8 ATP1A3 RTRAF OPA1 KNSTRN DAB1 FOXJ3 NSD3 SCN8A
HMBS MAG EGR2
